Compound: BW 373U86
Species: Homo sapiens
Database: DSigDB
Evidence: PubChem bioassay activity

Targets (4):
- CYP2C9 (cytochrome P450 family 2 subfamily C member 9): Potency 3.9811 uM
- CYP3A4 (cytochrome P450 family 3 subfamily A member 4): Potency 12.5893 uM
- HPGD (15-hydroxyprostaglandin dehydrogenase): Potency 11.2202 uM
- MAPT (microtubule associated protein tau)
